ZBTB12 (zinc finger and BTB domain containing 12)
Homo sapiens, ChEA3 tissue library, heart

Content: genes co-expressed with the factor in samples of this tissue

Co-expressed genes (300):
PBX2, SOX12, CPSF1, SYNGAP1, RCOR2, TRIM28, TGIF2, RPL29, RTL5, RNF44, NIPSNAP1, EHMT2, ITM2C, SMO, PAK4, PHF13, EFNA2, B4GALNT4, ATXN7L3, LLGL1, C16orf96, BRSK1, PRMT6, ZNF512B, EFNB3,
SMARCB1, SF3A2, EEF1G, TCF3, ACIN1, PRRC2A, LIG1, PJA1, SEPTIN9, SLC25A6, ASPNAT, MYCN, SSRP1, GTF2H4, FAM171A2, CCAR2, NONO, MIR1915HG, ARHGAP39, DKKL1, SLC25A5, KIFC1, ZNF48, LRRC61, POLDIP3,
KIRREL2, CUL7, ERF, WDR6, RPL10A, OGDHL, DBN1, MDFI, COL26A1, TRAF7, C20orf96, MCM7, NISCH, BLMH, QARS, MGAT3, TTYH3, NINL, RPS2, NUP62, GPC2, RPS17, PRXL2B, LLGL2, ARMCX2,
GYG2, LDB1, CHTF18, CRTC1, STRN4, ZMYM3, ZNF74, PFAS, LRFN1, TEKT2, IMPDH2, RPL18, HAPLN4, PRPF19, FBXL19, DHRS13, FGD1, KHSRP, FAM171A1, DLG4, LMNB2, NPM3, DOT1L, ADAMTS13, CPXM1,
MCM2, PRKCSH, HNRNPL, CAMSAP3, HDGF, DQX1, NME4, COL18A1, MARK4, NT5DC2, ARMCX6, PAFAH1B3, PRR5, FANCE, RAVER1, COL4A5, CDC42BPG, HMGN1, DPF1, MARCKSL1, ZNF496, UBA1, TUBB, FBXO46, GPR173,
ERH, AGRN, EMID1, NELFA, EDC3, NYNRIN, VANGL2, OPRL1, IGF2BP2, DDR1, FOXP4, IFT140, GDF1, MAGED4B, EIF3D, PRR36, IGSF3, EEF2, SULT4A1, PNMA8A, NYAP1, KHDRBS1, NAT14, MEX3A, MDK,
PTK7, RPS18, GPRIN2, PI4KAP2, PCED1A, ARHGEF16, PABPN1, FSCN1, RBM15B, RNF224, TEAD3, PCSK4, SEMA4C, HEPH, SLC5A6, PIK3R2, STRA6, LMNB1, LPAR2, NUP210, RABL6, CAD, CYTH2, PLCXD1, PRR12,
CLSTN3, TRIM24, AGPAT1, CHERP, BEX1, ERCC2, CTPS2, USP22, MATCAP1, TMEM132A, KCTD15, NECTIN2, FBN3, XKR8, PHF23, EEF1A1, SACK1H, MACROH2A2, APBA2, ZBED10P, SPATC1L, NLGN3, GAPDHP21, TMEM9, SCAF1,
PATZ1, KDM5C, CNPY3, EEF1A1P6, DNMT3A, SETDB1, RP11-22B23.1, VARS2, MOV10, REC8, ASGR1, CCDC120, SNRPA, PLCG1, SCRIB, EIF3L, AHCY, EFNA4, UNC5CL, STX1B, TAF6, PCGF2, TSPYL3, ZNF581, RPS7,
PYGO2, GOLT1A, MEX3D, CTXN1, PCDHA2, CDH3, ZBTB9, DEAF1, ZNF740, FGFR3, ACVR1B, CACHD1, LINGO1, AGAP3, SSC4D, INCENP, RUSF1, TMEFF1, QPRT, MLLT1, BMF, PABPC1L, RPS24, EFTUD2, CA11,
LRRC42, FZD9, PTMS, CMTM4, ZNF618, MAGEF1, CCDC183, NUDT11, AL034550.1, KNDC1, KDELR1, CACNA1H, CERS1, AGER, TRAPPC6A, MKS1, SLC2A1, HNRNPK, DCAF15, TM9SF4, FOXRED2, CCT8, WNT5A, H2AX, TMEM141,
CNIH2, IGLON5, SREBF2, DHX34, CELF3, RPS12, FAM32A, PTOV1, PCDHA8, CGB7, TYMS, SLC26A11, PODXL2, SND1, RPL12, NT5C3B, MNMIP1, MYRF, PIAS4, SUPT5H, MAGEL2, TEDC2, USP11, GEMIN4, TNPO2
